Organism: Canis lupus familiaris
Source: Gene Ontology annotations
Aspect: molecular function
Evidence codes: IEA electronic annotation; ISS sequence or structural similarity

Genes annotated directly (3):
- IL15RA: enables, IEA
- IL2RB: enables, IEA
- IL2RG: enables, ISS; IEA

GO term: interleukin-15 receptor activity
Combining with interleukin-15 and transmitting the signal from one side of the membrane to the other to initiate a change in cell activity.
Identifier: GO:0042010
Synonyms: IL-15 receptor activity; IL-15R
Parent terms: is a cytokine receptor activity
